Compound: Tomelukast
Species: Homo sapiens
Database: DSigDB
Evidence: ChEMBL activity

Targets (1):
- CYP3A4 (cytochrome P450 family 3 subfamily A member 4): Potency 2511.9 nM
